Organism: Homo sapiens
Source: Harmonizome dataset HMDB Metabolites of Enzymes
Set type: metabolite
Association: protein-metabolite associations by manual literature curation
Measurement: association by literature curation

Genes (34):
APOA1, APOA4, APOA5, APOB, APOC3, APOE, CD36, CEL, CES1, CETP, CPT1A, CPT1B, CPT2, DGAT1, DGAT2, LIPA, LIPC, LIPE, LIPF, LIPG, LPL, MGLL, MOGAT1, MOGAT2, MOGAT3,
MTTP, P4HB, PLB1, PNLIP, PNLIPRP1, PNLIPRP2, PNPLA3, PNPLA4, SLC27A1

Gene set: TG(18:2(9Z,12Z)/15:0/20:5(5Z,8Z,11Z,14Z,17Z))
Link: http://www.hmdb.ca/metabolites/HMDB52422
